Fktn
Mus musculus, miEAA, miRTarBase mature

microRNAs (6):
mmu-miR-149-5p mmu-miR-1896 mmu-miR-3064-5p mmu-miR-3085-3p mmu-miR-3087-3p mmu-miR-3470a
